histidinemia pathway
Homo sapiens, Rat Genome Database Pathway Ontology annotations

An autosomal recessive condition resulting from alterations in the histidine metabolic pathway and characterized by increased levels of histidine in blood, cerebrospinal fluid and urine.

Identifier: PW:0001978
Synonyms: histidinemia disease pathway; histidinuria pathway
Parent terms: is a inborn error of amino acid metabolism pathway
Evidence codes: EXP inferred from experiment

Genes annotated directly: EXP from SMPDB (17):
ALDH2, HARS2, CNDP1, HAL, CNDP2, PRMT3, FTCD, HNMT, HARS1, CARNMT1, AMDHD1, ALDH3A1, MAOA, AOC1, HDC, UROC1, CARNS1
